Organism: Rattus norvegicus
Source: Rat Genome Database disease ontology annotations
Evidence codes: ISO sequence orthology; ISS sequence or structural similarity

Genes annotated directly (3):
- Dag1 (dystroglycan 1): ISO PMID:15833425
- Sgca (sarcoglycan, alpha): ISO from CTD; ISO from OMIM; ISO from ClinVar PMID:10204782; 1 more | treatment, ISO PMID:17653106
- Sgcg (sarcoglycan, gamma): ISO from ClinVar PMID:18414213; ISO from ClinVar PMID:25741868

Disease: autosomal recessive limb-girdle muscular dystrophy type 2D
An autosomal recessive limb-girdle muscular dystrophy that has material basis in homozygous or compound heterozygous mutation in the alpha-sarcoglycan gene (SGCA) on chromosome 17q.
Identifier: DOID:0110278
Synonyms: adhalinopathies; alpha-sarcoglycanopathies; alpha-sarcoglycanopathy; DMDA2; Duchenne-like autosomal recessive muscular dystrophy type 2; LGMD2D
Parent terms: is a cardiomyopathy; is a autosomal recessive limb-girdle muscular dystrophy; is a Respiration Disorders
